# phosphorylation-dependent protein binding

Organism: Macaca mulatta
Source: Gene Ontology annotations
Aspect: molecular function
Evidence codes: IEA electronic annotation

Binding to a protein upon phosphorylation of the target protein.

Genes annotated directly: enables, IEA (11):
ANK2, LYN, NBN, PELI2, PLCG2, PTPN6, SOCS2, SOCS7, TOPBP1, VAV1, YWHAG

Identifier: GO:0140031
Parent terms: is a modification-dependent protein binding
